# Senile cardiac amyloidosis

Organism: Homo sapiens
Source: DisGeNET, all sources
Class: Disease or Syndrome

Score 0.3 or more (1):
TTR

Score 0.1 to 0.3 (1):
- GSN (gelsolin)

Score below 0.1, mostly text-mined (31):
- DPYD (dihydropyrimidine dehydrogenase)
- NPPB (natriuretic peptide B)
- APOA1 (apolipoprotein A1)
- APOE (apolipoprotein E)
- CACNA1A (calcium voltage-gated channel subunit alpha1 A)
- CLU (clusterin)
- CRP (C-reactive protein)
- CTSE (cathepsin E)
- FAP (fibroblast activation protein alpha)
- FBN1 (fibrillin 1)
- GPC5 (glypican 5)
- FXN (frataxin)
- HTT (huntingtin)
- IAPP (islet amyloid polypeptide)
- NEFL (neurofilament light chain)
- SERPINA1 (serpin family A member 1)
- PPP1R1A (protein phosphatase 1 regulatory inhibitor subunit 1A)
- RBP4 (retinol binding protein 4)
- SNCA (synuclein alpha)
- SULT1E1 (sulfotransferase family 1E member 1)
- TNNT1 (troponin T1, slow skeletal type)
- VEGFA (vascular endothelial growth factor A)
- PART1 (prostate androgen-regulated transcript 1)
- LSR (lipolysis stimulated lipoprotein receptor)
- DCLRE1B (DNA cross-link repair 1B)
- MANEA (mannosidase endo-alpha)
- C16orf82 (chromosome 16 open reading frame 82)
- ARLN (allregulin)
- MIR155 (microRNA 155)
- MIR29A (microRNA 29a)
- MIR339 (microRNA 339)

UMLS: C0268407
